# fullerene C60

Organism: Homo sapiens
Source: Harmonizome dataset CTD Gene-Chemical Interactions
Set type: chemical
Association: gene-chemical associations by manual literature curation
Measurement: association by literature curation

Genes (12):
- ALB (albumin)
- CASP3 (caspase 3)
- CAT (catalase)
- CDKN1A (cyclin dependent kinase inhibitor 1A)
- CDKN2A (cyclin dependent kinase inhibitor 2A)
- HERC5 (HECT and RLD domain containing E3 ubiquitin protein ligase 5)
- IFNG (interferon gamma)
- IL10 (interleukin 10)
- IL2 (interleukin 2)
- IL6 (interleukin 6)
- TNF (tumor necrosis factor)
- TP53 (tumor protein p53)

Link: http://ctdbase.org/detail.go?type=chem&acc=C069837
